Relations of Homo sapiens C1QTNF5 in MSigDB transcription factor motif sets, through Pathway Commons

C1QTNF5 has its expression controlled by ETS2; MAX; MYC; PITX2; SMAD1; SMAD3; SPI1; TFCP2.